Organism: Danio rerio
Source: FishEnrichr library GO Biological Process GeneRIF Predicted zscore
Set type: genes predicted for the term from their co-expression with genes already linked to it

Genes (83):
cdk2 tomm22 sae1 dpy30 utp25 ruvbl1 eif3ha dvl2 igf1 ncaph plrg1 ybx1 ruvbl2 mapk14a rps19 ube2ib aurkb leg1.2 etv4 rpl22l1 smo smyd5 leg1.1 csad lbr
naa10 glrx3 naca rpl36 ptbp1a pes1 cenpw kri1 gpc4 ccnd1 panx1a ssrp1a dhfr cdk1 unga polr1d hdac1 foxa2 rpl22 tor1 nusap1 polr1c shbg slc43a1a ajuba
eif4ebp3l cdkn1ca pgrmc1 elavl1a ddx39ab ttk ddx27 gar1 rac1a fbl gpx4a sec13 tfa sox19a nop10 dkc1 metap2b snu13b esco2 nup62l eif1axb pcna ak2 snai1a prim1
gspt1l hars id1 mthfd1b apela prps1a dld ephb4b

Set: selenocysteine incorporation (GO:0001514)
